Organism: Homo sapiens
Source: miEAA, TransmiR Transcription factors precursor

microRNAs (7):
- hsa-mir-10396a
- hsa-mir-12136
- hsa-mir-3124
- hsa-mir-3648-2
- hsa-mir-375
- hsa-mir-4485
- hsa-mir-8078

microRNA set: ASH1L
